Organism: Mus musculus (genes given as human orthologs)
Source: Harmonizome dataset Allen Brain Atlas Adult Mouse Brain Tissue Gene Expression Profiles
Set type: tissue
Association: gene-tissue associations by differential expression of gene across tissues
Measurement: gene expression by in situ hybridization

High expression (656):
SCARF2, RPL7L1, ADNP, IMP4, SFT2D1, EPCAM, CCDC185, KBTBD12, DOC2A, CD22, EPHB6, SPACA4, TMEM238, SLC5A8, LMAN1L, TEDC1, CHIC2, HIVEP1, CHSY3, ADGRF1, ASAP1, CYFIP2, GLI3, ADGRL1, ATP5MK,
DYNLT5, KCTD17, DPYS, SNAI3, GPR82, MAP3K10, TMEM63C, TMEM121, GINS1, DUSP23, SNX13, P3H2, PGK1, KIF20A, CORT, MYL4, OR2T6, SMC2, IL11RA, AFG2A, RGS11, MED11, TNPO2, PDE12, AGBL4,
HERC4, ST6GAL2, CDH10, TM4SF5, PIGH, TTK, UBQLN4, PPME1, LENG9, SNUPN, LDHA, XTBD1, DCUN1D3, MTERF2, TEX10, GRK6, OPN1LW, ITIH1, LEMD3, ATP6V0C, GADL1, MEFV, ZNF287, VPS29, SYNGR1,
NEU1, ARL8B, ISG20L2, TRIM23, SLC22A1, BRME1, LACTB2, GPR139, PIANP, PROCR, DMAC1, GALNT9, ESF1, UBE2K, DXO, IPO11, LSM11, FRRS1L, TMEM50A, NTAQ1, EGLN3, KIAA1217, COMMD4, LOC646862, LDLRAD4,
LEP, ASAP2, GTPBP2, GDF5, ATP23, S100A6, UBE2E1, ABCB11, VPS4B, NDST1, ADAM18, CXCL12, FZD6, CFAP90, SACK1B, BUB1B, GOLM2, HTATIP2, TMEM74, NEIL2, TNFAIP3, ETF1, GMPR, SACK1C, PMS2,
TUBGCP2, KRT12, TBC1D24, SLC50A1, TRAF4, SPRED3, AK9, KRT80, COL12A1, ALG10, FRMD6, SULF2, FAM131B, KLHDC3, CRKL, PCNX2, DIP2B, SNX10, ELP5, KCTD20, CXCR4, UBN1, FAM234B, MTDH, HSPA4,
CWC25, PPP1R21, WASF1, TAS2R10, RHOU, CDKN3, PXMP4, PRICKLE1, PRSS45P, TPX2, RGMB, TRAK2, C7orf25, OR10W1, NHLRC3, FHOD3, CPA6, CCDC57, ORC4, SCP2D1, CTNNA2, NFE2L1, COPS7A, FBXW9, AP4E1,
STMN1, DKK3, WNT7B, KIAA0319, MBIP, BRK1, WNT10A, CCL1, OGA, WIPI2, TRMT9B, NACC1, NT5C3A, NSD3, SYNGR4, TRPV2, ASB12, RNF216, DNAH14, PTGES, SLC43A3, MTMR6, RNF133, FDX1, MYBPHL,
PEX26, SLCO6A1, STAM, CTC1, OXR1, SEL1L, PCDH10, GNGT1, CNRIP1, SLC13A2, TMEM196, ADRB1, MAP6, GAPDH, ARPC3, HPRT1, CDKN2A, ROS1, GRB2, YY1, NXPH2, ITSN2, CARNMT1, TTC9B, EVI5,
DSG3, ADAD2, CHN1, SUB1, COG3, GFRA2, DACT1, PSMD8, RTN3, FBXL2, SLC30A10, SSTR4, ARL14, SLC26A3, DKKL1, S1PR3, TEX38, SORCS3, C16orf78, DPY19L1, KCNB2, SCN3A, USP34, KCNK4, OTUD4,
FBXO4, DDX28, KAT7, ATP2A2, CSMD1, SMAD9, TRIM21, RPS19BP1, PSIP1, TMPRSS12, MOB3C, KCNH7, CACNG3, LTO1, RIBC2, SEPTIN1, SYP, NCAPG2, ATL1, ASB7, ARFGEF3, UXT, JADE2, SLC60A1, TLE4,
ANKRD27, CTTNBP2NL, PIP4K2C, JCAD, CDH11, TXNDC17, PGGT1B, LYAR, ME3, DDX20, HLTF, STK40, ADCY2, FAM3C, FKRP, WWOX, SLC2A6, GOLGA4, MAP2K3, ZMAT2, FAM8A1, IPO5, FARP1, SCUBE1, PHF21B,
C11orf52, ZNF407, PAMR1, TANGO2, PPT1, CAP2, SLC2A9, RAPGEF1, SPOCK1, DTWD2, KLK7, MED26, PTGS1, SLC25A16, MRPL16, ELP4, CABIN1, PCCA, VIPR1, HDAC10, MGME1, TCP1, KIF21B, ARHGAP25, MAGEB5,
HCFC2, TKTL1, SMNDC1, AIP, TSC2, AGRP, KCTD13, IQCE, MPEG1, JAKMIP2, SRR, NTRK3, TSSK1B, KCNIP3, AIPL1, HSPBP1, DKK1, NPHS1, NUDT11, CCDC124, MED13L, NUDT19, KCNH3, GNB1, CYCS,
MAP1LC3A, SAG, GRM2, SIRT7, TLK1, SELENOV, SH3BGRL3, TMPRSS11F, LYPD6, MMP7, HECW2, CAPZB, PODN, CEP89, PRSS12, CYB5A, PDGFC, SV2B, ZNF365, SFMBT1, YBX3, DMXL2, PRKD1, PKP4, CYBA,
USP12, ECD, ATF7IP2, MFN2, MPHOSPH10, CREG2, WDR48, BTBD1, OSTM1, TSPAN5, ADRA1A, SIRPA, ARNT2, CD40LG, TRUB2, CCNY, NOL4, PGGHG, PRDM1, ABCB6, ZMYM2, BPI, ABCA12, KLF10, NLGN1,
KLHDC1, NCAM2, TSN, BTRC, TFPI2, TULP3, TSSK4, AZIN1, ZC3H12D, SCN2A, USPL1, C19orf53, NEB, TMTC2, NEIL1, MIEF1, PPP3CB, IPMK, PPID, POLR2F, TP53INP2, GRM3, PMPCA, PUS7, DPP4,
MYSM1, ZNF787, RPS6KA3, CTCF, BBS5, SLC30A5, ALDH1B1, SATB2, DNASE1L3, PLEKHM3, PPM1K, IL1RAPL2, LMLN, TMED9, EPN2, DNM2, GP9, PER1, MTMR12, IFI35, STX6, PACS1, TRIM6, FRMPD4, STRBP,
KIFAP3, ATP6V0D1, SUSD5, APOA5, NMT1, ACYP1, CASP6, PTK2, DUSP7, NEURL1B, RASAL1, HS3ST2, LCMT2, YIPF7, ST8SIA5, SEPTIN9, PSMC2, UXS1, WSB2, RAD18, DUSP3, ROCK2, KIAA1549L, CPXCR1, GPBP1L1,
GTF2H3, CCDC32, FBXO48, TERB1, LIMCH1, KRT1, MKNK2, USP46, C2orf69, CDK1, LOC152586, DUSP6, OR51I2, RAB1A, C1orf50, FCHSD1, TNNC1, ICAM1, HGF, ZNF707, TPR, CDYL2, AGGF1, UQCC4, ALDH3B1,
TADA2A, IPO7, ISM1, USF2, B3GALT2, NRF1, B3GAT1, CLEC1A, CSGALNACT1, RNPEP, RALA, RUNX2, FCRLA, HIVEP3, CTBS, BRDT, TOX, PTP4A3, GABRR2, FABP1, IFT74, GPATCH1, TRMT1, ACTR6, SDHB,
CCDC80, KRT15, LTK, PIP4K2A, KLF14, ZDHHC2, C19orf18, TDP1, TMED1, LANCL2, AFAP1L1, CERS3, CDK8, SMG5, VPS35, PCLO, CRYL1, SUPT6H, CLEC4A, ETV5, AKT3, RBBP9, LRRC38, CLCF1, CDK11A,
COPZ1, IGSF9B, BRINP2, CDK13, ICA1, GNG4, CLEC7A, NAGS, CHD9, ADRA1D, LRATD2, CSNK1A1, FER1L5, CSNK2A2, DCLRE1B, MED14, TM9SF3, ARHGEF37, PUM1, MSL3, SPATA31F1, DUSP14, KLHL20, XPO5, SRA1,
WDR19, ELP1, NFATC1, RNF114, PTP4A2, TMEM178A, ARAP2, PDPK1, MRC2, CRADD, TMEM40, IGSF21, QRICH1, HNRNPLL, PREX1, USP14, RGS4, CFP, TRMT1L, CDK2AP2, PLCL2, RTL6, SCAI, PYY, NETO1,
KCNT2, LAS1L, RMP64, BRD9, RIPOR1, GPR3, ZNF668, CDC25B, MB, RCCD1, NPM2, RIOX1, FBLN2, HDAC4, INSIG2, FMN2, BTBD10, ZNF524, ZDHHC16, TTC29, ABI1, KRT36, SLC25A44, NT5C, IL17RA,
GZF1, GATC, ANKRD17, ADD1, NEDD9, ALX4, YPEL1, INTS15, XPC, PGAM5, CDKN1A, PFKL, LY9, PRKCB, SMAP1, RHOT2, VPS45, RTN4RL2, PCDHA13, CENPB, SYT16, PGPEP1L, SF3B1, MDGA2, THRB,
TMEM202, LY6E, RBFOX2, TCEANC, RAB7A, WDCP

Low expression (623):
EPHX3, DCDC1, PFKFB1, GBP4, BMP15, IRAG1, SHMT2, ARL9, CARD9, DTD2, EPHA1, C5AR1, LOC101928761, PRLR, MED31, MFAP5, KMT5C, APOE, CFAP45, MICB, TRIML1, ZBBX, SLC26A2, MEPE, DCXR,
PTAFR, IGSF10, TTLL3, CST3, ALDOC, ZNF566, SNX27, ZNF358, RENBP, TPP1, PRR15, WNT1, GCK, PLA2G7, ATP1A4, PARD3, SPAG6, SMPDL3B, BLOC1S5, RSU1, UGT1A3, RNF115, KPTN, NLRP5, IL10RB,
RCAN3, ARSK, VDR, FSTL1, MNMIP1, ZNHIT6, GLUL, NUTF2, FMOD, FBXO5, EIF4EBP2, CBR1, ISOC1, PRELP, FMN1, IVD, EPGN, SNRNP25, GUCY2F, PPOX, ABCC2, NAT8, CENPQ, STMN4, MCC,
OR52H1, ID4, LRRC52, ADAMTS14, CLEC6A, OR13D1, FOXO4, NMU, CHDH, KCNE2, EGFL8, SRGAP1, CHLSN, SLC6A9, RAB43, ME2, LTB4R, TKFC, CRIP3, TEFM, FBLN5, LCP1, ORC3, NOP53, COA4,
BIRC7, POU2AF1, AEBP1, TMEM95, RPL12, SLC17A6, CCDC63, EPHB4, ZDHHC20, CCDC78, HEMK1, KRT39, RCL1, MTMR10, ATP1B2, CACHD1, RGS1, FXYD1, ITIH2, HEATR6, SLC23A1, CLN3, MPHOSPH6, ABL1, GBP6,
CUBN, EVA1A, SUOX, ACE, CRYBG1, CDH23, EEF1D, P4HB, GJA1, HES6, OR51A7, SLC2A4, ZNF598, UNC13D, CHRNA1, PADI6, TSPAN9, CYP2S1, TNS2, KATNA1, CAV1, POMC, INPP5F, IGF2BP3, AK3,
PIEZO2, CDKN2D, DAPL1, FNDC3A, CLU, ZBTB11, RHOD, CYP26B1, PBXIP1, TMEM41A, NIPSNAP3A, FSHB, CLEC12B, LRRC1, SDSL, PRR9, SH3BP1, PATL2, DPH6, AOX1, PAPLN, DLX5, AAMDC, NXN, PLTP,
CD36, PRR32, SLCO4A1, ANGPT2, C5, EXOSC3, DPY19L4, FRRS1, NFKBIE, RBPMS2, P2RY1, ZUP1, FGF1, DOK1, SLC34A2, SLC6A11, DPY19L2, MED12, C19orf47, NQO2, KXD1, SPTA1, TMEM190, VWF, RETN,
ELOVL1, ETS1, RAF1, CTSW, NEU2, POU2AF2, FRG1, VASH2, TLR7, PTGDS, QPRT, C4orf50, TPGS2, VMA22, MAP4K4, ASF1B, RILP, NHERF2, WDR55, MRPS35, RD3, FOXN2, ARHGAP9, FAM174A, TMCC2,
C11orf65, HDAC1, HNRNPD, PARVA, DPM3, OR1N2, SUSD3, APOBR, ARRDC1, OCLN, BLM, COX18, HMOX2, DNAI7, CLDN8, HES7, UBE2R2, LDLR, IL23A, PALM2AKAP2, GFI1B, FBF1, LEMD2, HGSNAT, JADE1,
FBXO44, CSAD, GCKR, CYTL1, RAD9B, PGBDF, NLE1, AP5Z1, YWHAZ, CHCHD5, PAPSS2, KRT8, CAND2, ACKR4, CCDC121, RAB3IL1, TEX30, YIPF6, GPR37L1, ATP1A2, RASSF6, NR4A2, PRRG4, REEP4, CFAP276,
PRKCD, SKIDA1, GOSR1, HOGA1, CROT, LOC100130301, GPR37, ZFP69, AP5S1, PLAAT3, RHOG, SYCE3, PHF20, GGT6, PRSS58, FOSL1, APOBEC3B, SARNP, CCDC187, SLAIN1, BANF2, DIP2C, RNF185, TMT1B, PGLYRP1,
CCS, PSPC1, SPINK8, CIDEB, WASHC4, TMEM217, CLDN14, DUS1L, ADGRG3, ZIC2, SCNN1A, NFAM1, TFB1M, MEF2B, ABHD14B, SLC19A1, BUB1, C15orf61, URI1, COPZ2, MRPL47, UBN2, DCTN1, TCAIM, LMO2,
PLSCR3, AMPD2, CASQ1, SYCP3, BCO1, MTSS2, GNAS, KRT27, VLDLR, LDOC1, SASS6, TXNRD3, FAM227B, SREBF1, SPARC, MCRIP2, LIF, CKAP2L, POU2F1, ESM1, NXPH4, TRPM3, GCAT, PNPLA2, GYG1,
CASTOR1, EPHX1, KLRD1, EFHD1, FRMD4A, GAS1, SHH, TMEM205, ICAM4, DNAH7, HMG20B, CD81, ZNF263, GPR18, IL33, KLHDC8A, TMEM37, INPP4B, ANKRD16, CCDC127, FASTKD4, ATL3, CFL2, L3MBTL3, LHX9,
KRT25, GFM2, CDK20, SLC29A1, ZNF473, ZNF446, PLGRKT, ZIC3, RYK, CIAO1, ZNF780A, MAPK8IP2, BBS2, LRRC39, LRG1, GRIN2D, IL6ST, BIN1, KCNK13, MAP3K11, PTPRCAP, DACH2, TMEM150B, MALL, CST9L,
CPXM2, EIF2B2, PKD2L1, DDB2, ZG16, GPR84, DDX4, TRAM1L1, NFX1, N4BP2, TMPRSS5, VIM, ERRFI1, IL2RB, GABRA6, KANK2, ZIC4, ADAMTS4, IL1R1, NTS, RTN2, LAMA1, ENKD1, TRIP4, SFPQ,
DEPDC1, ZNF175, GPLD1, CYSLTR1, LOC102723903, REN, TRIM45, QKI, LYRM1, ESYT1, YIPF3, GNB2, PHKB, TESPA1, MRPL35, NUP43, RNF139, ANGPTL1, ITIH5, CFAP43, SMIM1, CYP2C8, GJC3, JPT2, CCDC54,
STAT5A, ENPP5, ANKUB1, TRPT1, ACYP2, LAP3, PHLDB1, EEF2KMT, PAPPA2, AOAH, CARD19, MCM5, ECI2, SLC25A33, IQUB, SCX, SMC1B, MYADML2, EHD4, MAP2, COL22A1, CMTM3, MEX3A, SLC28A2, MLLT1,
REEP5, DDX17, SSTR5, LRWD1, CNIH1, PHACTR2, SSR3, RGCC, NCS1, PJVK, SLC45A3, DCPH1, TP53BP2, POLE3, MED12L, PIPOX, NUAK2, PYCR3, SELENOP, DCDC2, ZNF521, UNC119, OR2T1, UBE2F, DLX3,
P3H4, G6PC1, WDR5B, SLC4A4, NAAA, SLC43A1, BTD, FN1, ODAD1, PACRGL, ZNF519, TRAF3IP3, DBI, MCM2, MAP3K6, COMMD9, HAUS8, REEP3, TMEM234, TMEM120B, ZFP37, ACSL3, FANCE, HMX3, CLIC6,
PIF1, PTGIS, TATDN2, SIGMAR1, GRHPR, CLEC5A, CALML4, MNS1, ACADSB, CCNA1, FBN1, SLC7A13, FBLN1, PAGR1, ELOVL5, DTX3L, VPS13C, DSN1, CYP4F12, RSPO3, SMTNL2, TEAD2, CSNK1G3, TERF2IP, MSL1,
GLTP, BPIFB2, CNTFR, GPR174, ECHS1, UPK1A, CGNL1, CEP290, PLSCR5, GPR150, TMCO4, SLC2A5, SIAH3, EMID1, FMO4, AIF1L, NDUFS8, FAM193A, DOK7, DPF2, FGL1, FAF1, NFE2L2, GSK3B, GCGR,
COL1A2, TMED4, TSPAN6, RPN2, TSHZ1, IK, INSRR, TTYH2, CCDC22, TMEM204, ATP13A4, MGAT2, NHS, RND3, LY6G5B, FSD2, PBX2, P2RY13, PRSS41, CGRRF1, ADCY10, DAPK2, UBE2T, TRIM71, NDUFV3,
SYNC, ADI1, CAPN9, CIP2A, CARHSP1, SFT2D2, EID3, APEH, OSMR, NAT1, TRAPPC12, SPO11, DBP, DMRTB1, LIME1, FOXR2, GORASP2, ADGB, OLIG2, AKTIP, TRAPPC2L, IGFBP7, RHOBTB3

Gene set: Orbital area, medial part, layer 6a
